# adenylate cyclase-modulating G protein-coupled receptor signaling pathway

Organism: Homo sapiens
Source: Harmonizome dataset GO Biological Process Annotations 2023
Set type: biological process
Association: gene-biological process associations from curated gene annotations
Measurement: association by literature curation

The series of molecular signals generated as a consequence of a G-protein coupled receptor binding to its physiological ligand, where the pathway proceeds through activation or inhibition of adenylyl cyclase activity and a subsequent change in the concentration of cyclic AMP (cAMP). (Gene Ontology, GO_0007188)

Genes (164):
ABCA1, ADCY1, ADCY2, ADCY3, ADCY4, ADCY5, ADCY6, ADCY7, ADCY8, ADCY9, ADCYAP1, ADCYAP1R1, ADGRB1, ADGRB2, ADGRB3, ADGRD1, ADGRD2, ADGRE1, ADGRE2, ADGRE3, ADGRE4P, ADGRE5, ADGRF1, ADGRF2P, ADGRF3,
ADGRF4, ADGRF5, ADGRG1, ADGRG2, ADGRG3, ADGRG4, ADGRG5, ADGRG6, ADGRG7, ADGRL1, ADGRL2, ADGRL3, ADGRL4, ADM, ADM2, ADM5, ADORA2A, ADORA2B, ADRA1B, ADRA1D, ADRA2A, ADRB2, ADRB3, AKAP12, AKAP5,
AVPR2, CACNA1D, CALCA, CALCB, CALCR, CALCRL, CCR3, CHRM2, CNR1, CORT, CRHR1, CRHR2, CXCL10, CXCL11, CXCL9, DRD1, DRD5, FFAR3, FPR1, FPR2, GABBR1, GABBR2, GALR2, GALR3, GCG,
GCGR, GHRH, GHRHR, GIP, GIPR, GLP1R, GLP2R, GNA11, GNA12, GNA13, GNA14, GNA15, GNAI1, GNAI2, GNAI3, GNAL, GNAO1, GNAQ, GNAS, GNAT1, GNAT2, GNAT3, GNAZ, GPER1, GPHA2,
GPHB5, GPR157, GPR161, GPR171, GPR26, GPR3, GPR37, GPR37L1, GPR4, GPR65, GPR78, GRK5, GRM8, HTR1B, HTR1D, HTR1E, HTR1F, IAPP, INSL3, LHCGR, LPAR1, MARCO, MC1R, MC2R, MC3R,
MC4R, MC5R, MCHR1, MTNR1A, NPY1R, OPRK1, OPRL1, OXER1, P2RY12, PDE2A, PF4, PRKACB, PSAP, PSAPL1, PTGER1, PTGER2, PTGER3, PTGER4, PTGFR, PTGIR, PTH, PTH1R, PTH2R, PTHLH, RAMP1,
RAMP2, RAMP3, RGS1, RIMS2, SCTR, TBXA2R, TCP11, TSHR, UCN3, UTS2, VIP, VIPR1, VIPR2, WASF2

Link: http://amigo.geneontology.org/amigo/term/GO_0007188
